Gene set: GOBP_RESPONSE_TO_TOPOLOGICALLY_INCORRECT_PROTEIN
Species: Mus musculus
Database: MSigDB 2026.2.Mm, GO biological process
Description: response to topologically incorrect protein
Exact source: GO:0035966

Members (142):
Aatf Abca7 Abcb10 Agr2 Akirin2 Akt1 Akt2 Akt3 Amfr Asb11 Atad3a Atf3 Atf4 Atf6 Atf6b Atxn3 Bag3 Bfar Bhlha15 Bok Casp12 Cav1 Ccnd1 Cdk5rap3 Clu
Comp Cops5 Creb3 Creb3l1 Crebrf Cul3 Cul5 Daxx Ddit3 Ddrgk1 Derl1 Derl2 Derl3 Dnajb12 Dnajb14 Dnajb5 Dnajb9 Dnajc10 Dnajc18 Dnajc3 Edem2 Edem3 Eif2ak2 Eif2ak3 Eif2ak4
Eif2s1 Elp6 Epg5 Erlec1 Ermp1 Ern1 Ern2 Ero1a Ero1b Erp44 F12 Ficd Gorasp2 Hdac6 Herpud1 Herpud2 Hsf1 Hsp90aa1 Hspa1a Hspa4l Hspa5 Hspb1 Hspb8 Hspd1 Hsph1
Ifng Igtp Jkamp Jkampl Klhl15 Manf Nck1 Nck2 Ncoa3 Nfe2l2 Optn Os9 Pacrg Parp16 Parp6 Parp8 Pdia6 Pias2 Pigbos1 Pik3r1 Pmp22 Ppp1r15a Prkn Prnp Ptpn1
Ptpn2 Qrich1 Rara Rhbdd1 Rnf126 Rnf7 Rnf7l Rpap2 Rtcb Rxra Sdf2l1 Selenos Serp1 Serp2 Shisa5 Sirt1 Stat3 Stc2 Stt3b Stub1 Syvn1 Tbl2 Tm7sf3 Tmbim4 Tmbim6
Tmed2 Tmem33 Tmtc4 Tram1 Ube2w Ubr4 Ubr5 Ufd1 Ufl1 Umod Upf2 Vapb Vcp Wfs1 Xbp1 Yod1 Zbtb8os
